Organism: Caenorhabditis elegans
Source: WormBase anatomy annotations

Genes expressed here (1):
- mab-5 (Homeobox protein mab-5): WBPaper00001798

Structure: P10.paaa
post-embryonic cell of pedigree P10.paaa
Identifier: WBbt:0007217
Parent terms: is a post-embryonic cell; is a hyp7 precursor cell
